ZNF384
Homo sapiens, miEAA, TransmiR Transcription factors precursor

microRNAs (187):
hsa-mir-5010, hsa-mir-4518, hsa-mir-6731, hsa-mir-4446, hsa-mir-1225, hsa-mir-1285-2, hsa-mir-922, hsa-mir-561, hsa-mir-3681, hsa-mir-4280, hsa-mir-4707, hsa-mir-301a, hsa-mir-6508, hsa-mir-6789, hsa-mir-940, hsa-mir-4420, hsa-mir-4534, hsa-mir-4524a, hsa-mir-15b, hsa-mir-101-1, hsa-mir-6730, hsa-mir-9898, hsa-mir-6800, hsa-mir-6815, hsa-mir-6752,
hsa-mir-7856, hsa-mir-4767, hsa-mir-19b-1, hsa-mir-4645, hsa-mir-4775, hsa-mir-3175, hsa-mir-15a, hsa-mir-4507, hsa-mir-6780b, hsa-mir-199b, hsa-mir-4256, hsa-mir-3935, hsa-mir-3677, hsa-mir-106b, hsa-mir-326, hsa-mir-548at, hsa-mir-4648, hsa-mir-4786, hsa-mir-6511b-1, hsa-mir-548ah, hsa-mir-3162, hsa-let-7g, hsa-mir-10399, hsa-mir-4538, hsa-mir-6783,
hsa-mir-6825, hsa-mir-635, hsa-mir-590, hsa-mir-1537, hsa-mir-6737, hsa-mir-3178, hsa-mir-6729, hsa-mir-6880, hsa-mir-6875, hsa-mir-3124, hsa-mir-18a, hsa-mir-107, hsa-mir-6506, hsa-mir-7847, hsa-mir-3180-5, hsa-mir-20a, hsa-mir-3613, hsa-mir-1256, hsa-mir-4516, hsa-mir-6860, hsa-mir-19a, hsa-mir-3657, hsa-mir-4703, hsa-mir-92a-1, hsa-mir-7976,
hsa-mir-4539, hsa-mir-632, hsa-mir-615, hsa-mir-10396a, hsa-mir-4435-1, hsa-mir-6779, hsa-mir-3916, hsa-mir-581, hsa-mir-6741, hsa-mir-766, hsa-mir-636, hsa-mir-196a-1, hsa-mir-3675, hsa-mir-17, hsa-mir-1245b, hsa-mir-93, hsa-mir-5094, hsa-mir-1843, hsa-mir-6840, hsa-mir-1227, hsa-mir-4504, hsa-mir-454, hsa-mir-1245a, hsa-mir-4435-2, hsa-mir-6782,
hsa-mir-548aa-2, hsa-mir-1291, hsa-mir-548s, hsa-mir-4285, hsa-mir-4653, hsa-mir-6785, hsa-mir-6886, hsa-mir-3157, hsa-mir-6757, hsa-mir-4743, hsa-mir-6832, hsa-mir-484, hsa-mir-4466, hsa-mir-6758, hsa-mir-3137, hsa-mir-6816, hsa-mir-4511, hsa-mir-3714, hsa-mir-759, hsa-mir-7843, hsa-mir-3691, hsa-mir-4485, hsa-mir-4450, hsa-mir-548c, hsa-mir-16-1,
hsa-mir-6073, hsa-mir-4308, hsa-mir-12136, hsa-mir-3610, hsa-mir-3193, hsa-mir-4442, hsa-mir-4258, hsa-mir-378j, hsa-mir-613, hsa-mir-4726, hsa-mir-3926-1, hsa-mir-148b, hsa-mir-6820, hsa-mir-1260b, hsa-mir-10a, hsa-mir-10395, hsa-mir-25, hsa-mir-4537, hsa-mir-619, hsa-mir-4452, hsa-mir-6892, hsa-mir-4660, hsa-mir-151a, hsa-mir-1207, hsa-mir-4668,
hsa-mir-4324, hsa-mir-4479, hsa-mir-378i, hsa-mir-4672, hsa-mir-3130-2, hsa-mir-3922, hsa-mir-16-2, hsa-mir-124-3, hsa-mir-5689, hsa-mir-5187, hsa-mir-4508, hsa-mir-4722, hsa-mir-3671, hsa-mir-6761, hsa-mir-6795, hsa-mir-548z, hsa-mir-5092, hsa-mir-5680, hsa-mir-658, hsa-mir-4803, hsa-mir-7109, hsa-mir-5088, hsa-mir-6759, hsa-mir-4728, hsa-mir-4315-2,
hsa-mir-548e, hsa-mir-21, hsa-mir-548b, hsa-mir-6742, hsa-mir-4761, hsa-mir-3648-2, hsa-mir-4658, hsa-mir-1288, hsa-mir-6070, hsa-mir-4695, hsa-mir-3154, hsa-mir-629
